# embryonic hindlimb morphogenesis

Organism: Homo sapiens
Source: miEAA, miRPathDB GO Biological process mature

microRNAs (3):
hsa-miR-497-5p, hsa-miR-206, hsa-miR-219a-5p
